ISL2 (ISL LIM homeobox 2)
Homo sapiens, GTRD 20.06

Method: at least one ChIP-seq meta-cluster of the factor in the promoter, -1000 to +100 bp from the transcription start site

Bound genes (2):
- CARS2 (cysteinyl-tRNA synthetase 2, mitochondrial)
- FOXP2 (forkhead box P2)
